ZNF415 (Homo sapiens): relations recorded in curated interaction databases

ZNF415 interacts with AGO2 (BioGRID) [PMID 36528617]; AURKB (BioGRID) [PMID 31586073]; CARD10 (IntAct/BioGRID) [PMID 32296183]; CDC42 (BioGRID) [PMID 31478661]; KRTAP4-12 (IntAct/BioGRID) [PMID 25416956]; MTUS2 (IntAct/BioGRID) [PMID 25416956].